microRNA set: GO0000783 nuclear telomere cap complex
Species: Homo sapiens
Database: miEAA, miRWalk GO mature

microRNAs (32):
hsa-miR-941, hsa-miR-96-5p, hsa-miR-24-3p, hsa-miR-27a-3p, hsa-miR-423-3p, hsa-miR-181b-5p, hsa-miR-16-5p, hsa-miR-124-3p, hsa-miR-590-3p, hsa-miR-498-5p, hsa-miR-326, hsa-miR-138-5p, hsa-miR-331-3p, hsa-miR-877-3p, hsa-miR-128-3p, hsa-miR-505-3p, hsa-let-7b-5p, hsa-miR-92a-3p, hsa-miR-671-5p, hsa-miR-766-3p, hsa-miR-26b-5p, hsa-miR-15b-5p, hsa-miR-346, hsa-miR-335-5p, hsa-let-7e-5p,
hsa-miR-615-3p, hsa-miR-221-3p, hsa-miR-100-5p, hsa-miR-484, hsa-miR-7-5p, hsa-miR-324-3p, hsa-miR-193b-3p
